PFOCR Pathway Figure Associations 2023
Organism: Homo sapiens
Source: Harmonizome

SMAD2, SMAD3, SMAD4 (PMC2857646__F1; Schematic of the TGFB signaling pathway (Pathway Figure Optical Character Recognition, ))
MPI, RHEB, TSC2 (PMC3160786__F2; Amino acids sensing of mTORC1u2003Rag-Ragulator-dependent mTORC1 activation in response to amino acid (Pathway Figure Optical Character Recognition, ))
EGFR, SFRP1, SRC, WNT1 (PMC2242658__F8; Wingless and integration site growth factor (WNT)-induced epidermal growth factor receptor (EGFR) transactivation (Pathway Figure Optical Character Recognition, ))
MYD88, TLR3, TLR4 (PMC3002319__F1; Mechanical ventilation modulates Toll-like receptor-3-induced lung inflammation via a MyD88-dependent, TLR4-independent pathway: a controlled animal study (Pathway Figure Optical Character Recognition, ))
ADO, LPA, WNT1 (PMC2254485__F5; Tumour growth and metastasis: Role of NPP2-catalyzed reactions (Pathway Figure Optical Character Recognition, ))
CXCL12, CXCL2, LTBR, TNF (PMC2596750__F8; TNFR1 and LTBR ligation-induced signaling in vascular EC (Pathway Figure Optical Character Recognition, ))
IGF1, IGFBP3, PI3 (PMC1751493__F2; In normal prostate epithelial cells (a), TGFB binds to the TBRI and TBRII receptors, activating the SMAD signalling pathway and inducing the transcription of IGFBP-3 and other regulatory genes (Pathway Figure Optical Character Recognition, ))
PTEN, RAF1, RELA (PMC3185786__F1; Survival pathways controlled by Tax (Pathway Figure Optical Character Recognition, ))
IL2RB, MET, RECK (PMC2940764__F2; Differences in Muscle and Adipose Tissue Gene Expression and Cardio-Metabolic Risk Factors in the Members of Physical Activity Discordant Twin Pairs (Pathway Figure Optical Character Recognition, ))
CLOCK, PRR5, PRR7, PRR9 (PMC2785984__F7; A model of the regulation of DREB1 expression under circadian control (Pathway Figure Optical Character Recognition, ))
ARNT, EPO, HIF1A, LDHA (PMC2910898__F1; During normoxia, HIF-1A is rapidly degraded by the ubiquitin-proteasome pathway (Pathway Figure Optical Character Recognition, ))
CIT, MAL, PC (PMC2577687__F1; Metabolic scheme (Pathway Figure Optical Character Recognition, ))
IFNAR1, IFNAR2, STAT1 (PMC3073290__F1; Models of how IFNB and GA activate PI3KD/Akt and MEK/ERK pathways to induce sIL-1Ra production in monocytes (Pathway Figure Optical Character Recognition, ))
SEC63, UBA1, VPS41 (PMC1087583__F5; The secretory pathway and UPR under different conditions (Pathway Figure Optical Character Recognition, ))
CIITA, IFNGR1, IFNGR2, PSMB8, STAT1 (PMC3157228__F7; Scheme for changes in the molecular pattern of inflammatory signaling, antigen processing, and presentation in attacked myofibers (Pathway Figure Optical Character Recognition, ))
CIT, FES, MAL (PMC2713566__F1; Mitochondrial pathways of electron flow resulting from the substrates and inhibitors used in this study (Pathway Figure Optical Character Recognition, ))
GSK3B, KEAP1, MKKS (PMC2873428__F8; Sequencing, Analysis, and Annotation of Expressed Sequence Tags for Camelus dromedarius (Pathway Figure Optical Character Recognition, ))
G6PD, LDHA, SRC, TKT (PMC2707261__F1; Regulation of glycolysis, glutaminolysis and de novo nucleotide biosynthesis in tumor cells (Pathway Figure Optical Character Recognition, ))
ATM, ATR, BAX, BID, CDK1 (PMC2948275__F1; Putative functions of caspase-2 (Pathway Figure Optical Character Recognition, ))
LRP5, LRP6, TSC2 (PMC2834833__F3; GSK3: a multifaceted kinase in Wnt signaling (Pathway Figure Optical Character Recognition, ))
CDH2, CRK, RAC1 (PMC2172299__F8; A hypothetical model showing the roles of Fak and paxillin in motile HeLa cells (Pathway Figure Optical Character Recognition, ))
ALDH1A2, CDH1, MYD88, TLR1, TLR2 (PMC3246074__F2; Vitamin A and immune regulation: Role of retinoic acid in gut-associated dendritic cell education, immune protection and tolerance (Pathway Figure Optical Character Recognition, ))
APAF1, DIABLO, FADD, TNF, XIAP (PMC2553712__F1; Design, Synthesis and Characterization of A Potent, Non-Peptide, Cell-Permeable, Bivalent Smac Mimetic that Concurrently Targets both the BIR2 and BIR3 Domains in XIAP (Pathway Figure Optical Character Recognition, ))
CBL, EGFR, IDS (PMC2413058__F7; Myopic acts in the endocytic pathway to enhance signaling by the Drosophila EGF receptor (Pathway Figure Optical Character Recognition, ))
EPHB4, FOXC1, FOXC2, SHH (PMC2768581__F2; Role of Cross Talk between PI3-Kinase and ERK/MAP Kinase Pathways in Artery-Vein Specification (Pathway Figure Optical Character Recognition, ))
CD9, CDH1, EPCAM (PMC1934518__F2; Ligands identified for EpCAM and possible functions related to them (Pathway Figure Optical Character Recognition, ))
ATR, ATRIP, CDC25A, CDC6, CDK1, CDK2 (PMC2829054__F7; Cdk2 Is Required for p53-Independent G2/M Checkpoint Control (Pathway Figure Optical Character Recognition, ))
AIM2, CDC42, NOD2, RAC1 (PMC2829067__F1; Caspase-1 Activation via Rho GTPases: A Common Theme in Mucosal Infections? (Pathway Figure Optical Character Recognition, ))
MTOR, NOTCH1, STAT3, TSC1, TSC2 (PMC2798710__F1; New roles for Notch in tuberous sclerosis (Pathway Figure Optical Character Recognition, ))
CCR2, CR1, CX3CR1 (PMC2149843__F1; A pro-adhesive PPARGamma-mediated chemokine receptor switch, CCR2→CX3CR1, in atherosclerosis (Pathway Figure Optical Character Recognition, ))
